Phenotype: head cavity
Species: Caenorhabditis elegans
Database: WormBase phenotype annotations
Description: The head contains cavities, possibly indicative of inappropriate cell death.
Identifier: WBPhenotype:0001363
Parent terms: is a head morphology variant

Genes whose perturbation gives this phenotype (3):
- odd-1 (Protein odd-skipped-related 1): (RNAi) WBPaper00006353
- odd-2 (Protein odd-skipped-related 2): (RNAi) WBPaper00006353
- vha-8 (V-type proton ATPase subunit E): (allele) WBPaper00027625
